Organism: Homo sapiens
Source: Harmonizome dataset COMPARTMENTS Text-mining Protein Localization Evidence Scores
Set type: cellular component
Association: protein-cellular component associations from automated text-mining of biomedical literature
Measurement: association by text-mining

Genes (431):
TDRD1, DCP1A, DDX6, PIWIL4, TDRD9, PIWIL1, DDX4, XRN1, MAEL, TDRD6, AGO2, TDRD7, TDRKH, DDX19B, TDRD5, TIAL1, DDX25, DCP2, LSM14A, DND1, NANOS3, PABPC1, TIA1, SAMD4A, CAPRIN1,
EIF4E, STAU1, CPEB1, AGO1, G3BP1, CBS, EIF4G1, SLC25A24, EDC4, ELAVL1, TSPO, DICER1, ATXN2, TNP1, KHSRP, LSM1, SMN2, EDC3, LSM14B, ZNF318, FUS, EIF2S1, PRM1, PATL1, HNRNPA3,
DCP1B, RASA1, ZAR1L, PRM2, G3BP2, MEX3B, APOBEC3G, DDX1, YBX1, CASC3, UPF1, TNRC6C, ATXN2L, LSM12, CREM, HNRNPA1, TARDBP, PUM1, LSM6, DDX47, DYRK3, MOV10, TSKS, MEX3D, PQBP1,
PRMT5, SH3BP5, CELF1, CYLD, TPRKB, IGF2BP3, SRSF3, EIF2AK4, PRR5L, CIRBP, LPIN1, NSUN2, TRIM5, DPPA4, KHDRBS1, FXR2, SNRNP200, MEX3C, CNOT6, PCBP2, EIF4E2, DHX36, PIWIL2, TAF15, TBC1D24,
TNRC6B, ZC3HAV1, ZAR1, PUM2, WDFY1, NPAS4, PARN, INCA1, ZNF692, NGDN, WDR62, DPPA2, HEXA, ARHGAP8, TNRC6A, DDX17, SMG1, EPG5, WDR77, PRMT1, RPL28, IFIH1, BTBD2, HNRNPC, EIF4B,
ZBP1, HTT, DDX56, SH2D3C, OGFOD1, CNTN4, APOBEC3F, HNRNPDL, BTBD1, DHPS, CDA, SMG6, RRM2, SMN1, RNF17, EIF4A3, HNRNPK, RRM1, FXR1, GMCL1, TDRD3, CNOT6L, EIF4E1B, HSPA4, PNRC2,
MIR25, ZC3H12D, CERKL, VCP, RC3H2, C9orf72, LSM2, DAZAP2, UBE2D3, BASP1, MIR10B, ALG3, TSSK2, CNOT1, FIGLA, SDHD, BBOX1, CCNF, TRIM71, DIS3L2, DIS3L, USP10, NANOS2, TRIM65, EIF2AK1,
BRF1, HEXB, NANOS1, LSM4, MAGOHB, HSP90AA1, MAPKBP1, EIF4A1, CER1, MAGOH, PRG1, CARM1, SERBP1, NAA38, ARC, MN1, NME1-NME2, EIF3CL, ADARB1, UBQLN2, SMG5, LARP4B, RBM42, HNRNPA2B1, PAIP1,
EIF3F, GEMIN5, EIF3C, MEI1, ZFP36, SPATS2L, EIF4ENIF1, RC3H1, PLIN4, YTHDF2, SYNCRIP, PAN2, PDCD11, PAIP2, RIGI, RPS23, RGMB, MAPK8, IGF2BP1, TRIM21, XRN2, NME2, AKAP3, RACK1, DDX24,
DZIP1, DCPS, ANG, DEAF1, MSI1, EIF3B, IFI44L, CARHSP1, SIN3B, GIGYF2, HSF1, ANTXR2, UPF2, RBM4, DDX5, MSI2, GBP3, GRIA4, PKP3, ERMAP, CNOT7, EIF3E, RNMT, DAZ2, DAZ1,
LSM3, NOL3, PARP15, EPGN, LARP1, DEF6, SSPN, SUPV3L1, PABPC4, DDX20, IPPK, PPP1R15A, NBR1, DGCR8, CUTA, FHL1, EWSR1, RBPMS, DAZL, VCX3A, TSPAN2, BRD2, TNP2, CNOT3, HABP4,
UFD1, BLOC1S6, CPEB4, SH3GL3, NR1I2, CNOT8, MARCKS, DERA, H4C9, H4C1, H4C15, H4C5, H4C14, H4C12, H4C11, H4C8, H4C4, H4C2, H4C3, H4C13, H4C16, H4C6, KIF4A, HAT1, CCAR1,
MVK, MYOT, ATE1, GOLGB1, PIDD1, UPF3B, ZFP36L1, PSMC2, AHRR, SRP19, PTBP1, PDCD10, IFT122, UBL4A, FMR1, IFNL2, ZC3H12A, LIMD1, MIF4GD, USP18, CELF2, CALR, IGF2BP2, PRMT2, PKP1,
POLDIP3, TMOD4, SAE1, ILF3, EIF4H, DDX39A, FBXO7, IPO8, PDE1C, SIRT6, NONO, YBX2, GLB1, MIR222, YIPF7, ARPC5, POU4F3, RPS6, CPSF3, EEF1B2, QPRT, RBM8A, BDNF, CGN, CAMK2A,
MIRLET7B, CCT3, CPSF1, EIF4EBP1, HDAC6, EIF2AK3, SPRED1, CLOCK, PARG, LDLRAD4, CCT6A, KRAS, XPO1, STK38, NUP98, AFM, AIFM1, CPSF2, QKI, RBM14, DHX9, KLC3, ALLC, TENT2, SECISBP2,
LAMP2, SQSTM1, KCNG1, CSTF3, LHCGR, RNASEH2A, RBFOX1, UBE2D2, PITX3, APOBEC2, SPAG5, MMP10, PSMC3, RPS20, PLAA, ELAVL4, MTOR, CNOT2, ACP3, CDKN1A, WTIP, SEC31A, CUL4B, NUMB, ALK,
VEZF1, TTN, RNASET2, PDE5A, YBX3, ZYX, SRP9P1, SRP9, ATP2C1, DNAJB6, EIF2AK2, MYO5C, DLK1, HPS4, OGN, TRIM32, PRKN, RPL9, SRPK1, NHLRC1, NAA50, MORF4, RAE1, DROSHA, RPS3,
GRB7, CNTLN, TYRO3, ARL2, IGF2, POMP

Set: cytoplasmic ribonucleoprotein granule
A ribonucleoprotein granule located in the cytoplasm. (Gene Ontology, GO_0036464)
